# adenosine kinase activity

Organism: Saccharomyces cerevisiae S288C
Source: Gene Ontology annotations
Aspect: molecular function
Evidence codes: EXP inferred from experiment; IBA biological aspect of ancestor; IDA direct assay; IEA electronic annotation; IMP mutant phenotype; RCA reviewed computational analysis

Catalysis of the reaction: ATP + adenosine = ADP + AMP.

Genes annotated directly (1):
- ADO1 (adenosine kinase): enables, IDA PMID:11223943; IMP PMID:11223943; EXP PMID:14558146; IEA; 2 more

Identifier: GO:0004001
Synonyms: adenosine 5-phosphotransferase activity
Parent terms: is a nucleoside kinase activity
